ZCCHC4
Homo sapiens, miEAA, NPInter mature

microRNAs (56):
- hsa-miR-106a-3p
- hsa-miR-106b-3p
- hsa-miR-1297
- hsa-miR-130a-3p
- hsa-miR-130b-3p
- hsa-miR-1323
- hsa-miR-142-3p
- hsa-miR-145-3p
- hsa-miR-146a-3p
- hsa-miR-154-3p
- hsa-miR-15b-5p
- hsa-miR-16-1-3p
- hsa-miR-195-3p
- hsa-miR-20b-3p
- hsa-miR-26a-2-3p
- hsa-miR-26b-3p
- hsa-miR-296-3p
- hsa-miR-301a-3p
- hsa-miR-301b-3p
- hsa-miR-302a-3p
- hsa-miR-302b-3p
- hsa-miR-302d-3p
- hsa-miR-302e
- hsa-miR-340-5p
- hsa-miR-3666
- hsa-miR-372-3p
- hsa-miR-373-3p
- hsa-miR-424-5p
- hsa-miR-4295
- hsa-miR-4303
- hsa-miR-450b-3p
- hsa-miR-452-3p
- hsa-miR-454-3p
- hsa-miR-4676-3p
- hsa-miR-4782-5p
- hsa-miR-487a-3p
- hsa-miR-497-3p
- hsa-miR-503-3p
- hsa-miR-514a-3p
- hsa-miR-514b-3p
- hsa-miR-5195-3p
- hsa-miR-519d-3p
- hsa-miR-520a-5p
- hsa-miR-520b-3p
- hsa-miR-520c-3p
- hsa-miR-520d-5p
- hsa-miR-520e-3p
- hsa-miR-526b-3p
- hsa-miR-548o-3p
- hsa-miR-5590-3p
- hsa-miR-593-3p
- hsa-miR-628-3p
- hsa-miR-6835-3p
- hsa-miR-888-3p
- hsa-miR-892c-3p
- hsa-miR-93-3p
